Organism: Drosophila melanogaster
Source: FlyBase gene groups

Members (8):
- bi (bifid)
- byn (brachyenteron)
- Doc1 (Dorsocross1)
- Doc2 (Dorsocross2)
- Doc3 (Dorsocross3)
- H15 (H15)
- mid (midline)
- org-1 (optomotor-blind-related-gene-1)

Gene group: T-box transcription factors (TBX)
Identifier: FBgg0000044
Parent terms: subgroup of Immunoglobulin fold transcription factors (IG-TF)
